Organism: Homo sapiens
Source: Enrichr library Azimuth 2023
Set type: marker genes of a cell type
Resource: https://azimuth.hubmapconsortium.org/

Genes (9):
ALAS2, SLC25A37, SNCA, AHSP, CA1, HBM, HBA2, HBA1, HBD

Gene set: Liver-L2-Erythrocyte
